Organism: Rattus norvegicus
Source: Gene Ontology annotations
Aspect: biological process
Evidence codes: IBA biological aspect of ancestor; IDA direct assay; IEA electronic annotation; IMP mutant phenotype; ISO sequence orthology; ISS sequence or structural similarity

Genes annotated directly (15):
- Acvr1b: acts upstream of or within, ISO | involved in, IMP PMID:17040568; IBA; IEA; ISO
- Acvr1c: involved in, IDA PMID:12065756; IBA
- Acvr2a: involved in, IBA; ISO
- Acvr2b: involved in, IBA; ISO
- Acvrl1: involved in, IEA
- Bmp10 (bone morphogenetic protein 10): involved in, IEA; ISO
- Bmpr2 (bone morphogenetic protein receptor type 2): involved in, IEA
- Gdf11 (growth differentiation factor 11): involved in, IEA; ISO
- Gdf2 (growth differentiation factor 2): involved in, IEA; ISO
- Inhba (inhibin subunit beta A): involved in, ISS; IEA; ISO
- Inhbb (inhibin subunit beta B): involved in, ISS; IEA; ISO
- Smad2 (SMAD family member 2): involved in, IBA; ISO
- Smad3 (SMAD family member 3): involved in, IBA; IEA; ISO
- Tgfbr1 (transforming growth factor, beta receptor 1): involved in, ISS; IBA
- Tgfbr2 (transforming growth factor, beta receptor 2): involved in, IBA

Genes annotated directly: involved in, ISO (4):
- Acvr1
- Gdf6 (growth differentiation factor 6)
- Gdf7 (growth differentiation factor 7)
- Hjv (hemojuvelin BMP co-receptor)

Further genes annotated to more specific terms (9):
- Cfc1 (cryptic, EGF-CFC family member 1)
- Cited2 (Cbp/p300 interacting transactivator with ED-rich tail 2)
- Cripto (cripto, EGF-CFC family member)
- Nodal (nodal growth differentiation factor)
- Nog (noggin)
- Tgif1 (TGFB-induced factor homeobox 1)
- Tgif2 (TGFB-induced factor homeobox 2)
- Tgif2lx2 (TGFB-induced factor homeobox 2-like, X-linked 2)
- Zic2 (Zic family zinc finger 2)

GO term: activin receptor signaling pathway
The series of molecular signals initiated by an extracellular ligand binding to an activin receptor on the surface of a target cell, and ending with the regulation of a downstream cellular process, e.g. transcription.
Identifier: GO:0032924
Synonyms: activin receptor signalling pathway
Parent terms: is a transforming growth factor beta receptor superfamily signaling pathway
Child terms with annotated genes: nodal signaling pathway (13)
